Transcription factor: ATF7 (activating transcription factor 7) (part 1 of 4)
Species: Homo sapiens
Database: TFLink, small- and large-scale evidence

Targets (11741):
ADD1, DGKZ, FOXP4, TERF2IP, H6PD, SGTB, CKLF, PPP1R7, TENM2, EXOC4, B4GALT5, PRMT2, MTCL2, C1orf232, P2RY10, FLT3LG, SH3YL1, MTX2, NCBP2, CPAP, ZSCAN25, ADAM18, COQ3, BCL2L13, C11orf24,
NIF3L1, TRAJ30, NDUFV2, TAF1, PALS2, C1QTNF6, HAUS6, USH1G, TRIM5, WDR35, HFE, ARL1, IFT57, PFDN2, GEMIN2, STAU1, TYMS, SS18, HHEX, RABL6, ZNF605, MIEN1, SCAMP4, FDXR, FGF13,
ECI2, ISL2, TMEM238, RPTOR, ZNF114, EEF1B2, EID2B, MRPL49, CLPP, PLEC, UNC13B, KIF18A, CBFA2T3, RAMP2, EIF4ENIF1, EDEM3, PPP6R3, PMPCA, SLC66A2, TMCC2, SLAIN2, PIAS3, SLC71A1, PYCARD, EPC1,
PHF20L1, ITGAX, E4F1, AGPAT5, RPS14, MAGEC2, GTPBP4, SPRY1, LUC7L2, USP49, GRID2, AP1G2, C1orf116, WNT5A, STK11, HSPA4, ARL6IP6, ZNF470, SLC8A2, MT-ND4, SF3A2, RAPGEF6, TOR1A, RNPEPL1, FBXW9,
WDR90, ASB7, GPAA1, SND1, SENP3-EIF4A1, IFT25, FAM13C, DLGAP5, FBXW7, NBPF3, SORCS1, GPATCH2L, MADCAM1, APBB3, MYNN, DCLRE1A, PKNOX1, ID3, ATP5MC3, TXNL1, PSMD1, OSBPL11, RBBP6, SLC38A6, PKM,
WDR5B, FAM193B, ZBTB26, XRN1, CHMP1A, LGMN, CDC23, ABCB8, TAF1C, SERPINE1, GLE1, CHCHD5, SSBP2, MED16, PLXNC1, LMO4, OTUD4, AMN1, DLG1, ELP3, TM7SF3, RNF217, FOXJ3, ZNHIT1, ADAMTS1,
CNPY4, TCAIM, NUSAP1, RABEP1, KNL1, THUMPD1, TMEM165, KAT8, BECN1, ZNF75A, KLK11, MUS81, RAB3IP, KXD1, SNX5, SERPINF1, ABCD4, GPIHBP1, NUCB2, FAM20B, ZMYND8, SNAPIN, NDRG1, ELMO1, FAM111A,
BCCIP, ITPRIPL2, MCFD2, ATG4A, SLC5A11, BORCS5, HASPIN, PPP1R3E, PYGM, LCOR, RIMS3, ATP6V1E1, WDR44, MRPS2, TARDBP, BIVM, APRT, NUDT12, MECR, FERMT1, METTL23, COMMD10, CCT5, USP36, CSMD3,
TNRC6B, SURF1, SUGCT, AFMID, FAM234A, SNRK, TMEM60, TSSC4, MRPL57, TRIM33, BLVRB, DDX27, SYNE2, PRKCI, ALG2, GOLGA5, NLGN2, SLC25A11, ZNF398, RAG1, CCDC13, H2AC25, SNX16, SKA2, RNASEK,
DAZAP1, DNAJC4, NBL1, GSAP, CCDC137, MINPP1, MDGA1, TAF6L, TASP1, PHF21A, PKIB, ACYP2, P2RX4, TECPR2, ACTN3, SLC31A2, LTK, ZNF268, GOT1, TGFBR1, SELENOO, ECHDC1, DHODH, UPF3B, WWTR1,
GTPBP3, SDHB, PNN, LGR4, PTPN9, USP14, UQCC6, UBL7, C20orf141, MYOF, TRA2B, PLEKHG4, RARA, SCFD2, ITGB8, RAPGEF4, TMEM266, TIMM8B, SLC12A7, FBXL3, AKAP1, FECH, RELN, PHB1, CYTH1,
DDR1, FRMD4B, NEIL1, IER2, LRCH3, DCK, MAP3K6, LRRC47, RBM23, RAF1, GALR2, ATG101, SLC25A18, HHIP, ZNF212, C6orf136, OGFOD2, ILF3, POMT2, COPS7A, CBX1, DCAF7, USB1, SPIDR, PTDSS1,
CDHR2, PML, PABPC1L, PDE4A, PRKCB, KCTD3, BAG4, DSCR8, ATP8B4, ERBB3, LBR, SLC25A51, SLC35F5, UBE2G2, GFI1, NDUFC2, NDUFV1, RGSL1, ARHGAP25, RAB28, TRAF7, FASTK, CFL2, DUSP1, ACSL6,
ANKLE2, DAO, SUZ12, ZNF132, ADGRE5, JUN, LTBP3, TLDC2, LRFN4, CAPG, PI4KB, SP7, MCM4, SMTN, GSR, FHIP1B, TTC38, PRPF38A, ACTBL2, GLI4, CCDC32, MED30, ZNF664, PDCD5, HERC5,
SLC75A1, SETX, BRCA2, RAB31, L3MBTL3, RGS9BP, RABGAP1, NFYC, UBLCP1, SCARB1, ZMAT3, RNF121, SFT2D2, GPN1, RMI1, ADAM10, CCL17, POMT1, HAP1, IDH3A, SPATA6, RGS5, ZFAND4, THAP2, TBCK,
ITGB7, SNX10, PNMT, H2BC15, DDX53, UBE2L5, MTMR8, AIG1, BBX, CEBPD, SEC24C, DERL3, LTBP4, VTA1, KCTD6, PEAK3, OTUD5, ZMPSTE24, ANXA5, ZNF487, ZNF589, NDUFB5, CRYBG1, RELL1, XPNPEP3,
SLC7A6OS, AEN, PCBD2, SCN9A, MTHFS, ELP4, EMG1, ACTR8, SRRM1, PIPOX, GLS, CDK14, VAC14, RTBDN, WDR45, CNPY1, RPRD1B, RND2, ZNF511-PRAP1, SLC25A53, P3H2, PTGS1, SPIN2B, ANKRD36, AK1,
MORC2, MRPL17, RUNX1T1, PPIL2, ZNF808, CEP76, CEP85, UBE2W, TLL2, OXCT1, EEF1G, GTF3C1, HMGN4, RRBP1, B4GALT3, FTL, ANXA1, AP3M1, ZNF587, HCFC1R1, HCAR3, ABHD13, RABEP2, HMCES, SPATS2L,
CEBPB, TNS1, INTS12, LEF1, TCAF1, ARL4A, GMPPA, NMI, C11orf71, SETD6, PCNP, RELA, TJP3, HMG20A, PSMD8, SNAPC2, SGO1, MAP1B, UBE2Q1, KRTCAP3, CCDC78, WNK4, UHRF2, BPNT1, ITGB1BP1,
MOB3C, FILIP1L, HACD3, VAMP8, GABPB1, PELI3, PTGDS, PLA2G4C, SORBS1, FNDC8, PCK1, ERI3, HNRNPD, NYAP1, SATL1, CCDC77, ZNF185, TMEM80, HIVEP1, TMEM117, TFAP4, ZNF496, IL13RA2, FBXO17, CHIT1,
FNDC5, CD69, VPS4B, SYNGR2, IPO11, ZMYM3, CENPA, TTF2, PLCB3, TOP3B, ILF2, PHAF1, CDC20, FGD2, PARS2, LYL1, PITHD1, MEA1, SMIM10, TMEM168, NAP1L4, NOD2, MCU, KPNA6, TG,
TLR6, FOXO3, TAF4B, GTSF1, CD248, ZNF263, LIN9, CATSPERG, MAGI3, CARHSP1, MRPL50, ZNF10, PDIK1L, KCNJ6, DNAJB14, P4HTM, ZNF430, LRP2BP, AHCYL2, FHIP2B, UBE2L6, SNF8, KAT14, CSRP1, SETD2,
AFP, EEF1AKMT2, ZNF84, SLC35C1, MAP1LC3A, MPZL1, FOS, CHD2, HPS6, RIMKLB, CDK10, ZNF488, CCDC148, MUC13, ZNF768, ENAH, PREB, SLC4A1AP, ZNF169, GPR3, R3HDM1, BZW1, CYP51A1, SLC25A27, PDSS1,
HMGCL, ACBD4, TMEM126A, USP48, ZNF526, CFAP20, UQCR11, ZXDC, KATNA1, CD55, MAST4, CGA, AGK, RNF141, ATXN3, SLC24A1, HIVEP3, ZNF485, LURAP1, ZDHHC16, BLOC1S2, NRXN2, CERCAM, NFYA, CD164,
APLNR, ZZZ3, ZNF213, UMAD1, DNAAF9, ZBTB12, C11orf21, DIP2A, C5orf34, GCSAM, TSLIG1, DERPC, PRDM2, TRBV14, MS4A1, ICMT, DPY19L1, YARS2, MYCL, SNRNP200, GSTA4, RPL29, KRT80, TSN, TVP23A,
SNUPN, HSPA1A, PDRG1, RIC8A, SMYD2, TMEM14B, NDUFA3, TIFA, SLC34A1, MAP3K5, SACK1A, SMIM13, INPP5B, PDHA1, SGSM2, SLC38A2, AMER1, FRS2, HCN3, MAGT1, RHBDD2, SELENOI, TXNDC12, TGM5, ATG5,
ZNF121, ASAP3, EDRF1, RPL26L1, SRR, CDT1, TXNL4B, MGAT4B, PRELID3B, DYNLL1, ZNF200, ST3GAL4, DIABLO, DGCR6L, PLEKHM3, CACUL1, TRIO, MVB12A, CREBZF, ZFYVE28, BTLA, OPN1SW, CELF6, CYB5D1, KDELR2,
BBS9, ZNF596, NAPSA, CARD19, SH3RF2, ZNF519, MED29, MAP3K4, WDFY3, KIF14, MAGEB1, CUL2, NAB1, LRAT, TMCC1, RCOR1, AKNA, POLG, RFLNA, TUBB4A, LSM11, NCOR2, DROSHA, PIN1, BUB1B,
KEL, DNAJB8, SMPD1, IGFL1, LPCAT3, MEX3C, ZNF304, ISX, RNF212, CCDC144A, EIF6, MCCC2, ADIPOR2, ITPRID2, ALOX5, TNFRSF17, POMP, ANKRD26, HIGD2B, AIRIM, B3GALT4, RECQL5, RNF182, KHDRBS1, RAB1A,
USP37, SPEG, CFAP206, SMC5, NFAT5, KLHDC4, SHOX2, MDM4, RPN2, HOXB5, CHPT1, TMED10, GANAB, RGS2, DPYSL5, PSMG2, DENND2D, ZXDB, ATL2, TMEM247, ETV1, TMEM167A, ZNF784, RNF181, TMEM11,
UBA6, FBXO16, IFT56, PEX6, VAMP3, ATG2A, STAM, MACO1, CAPN10, THOC3, ATF7IP, KDM6A, ABCD1, TIMM9, GAS2L1, PRPS1, PGBD1, CEP19, RIN2, NDUFA5, CCNF, STX11, TTC33, NPC1, ZFP37,
PFDN1, VANGL2, CALM2, TRAJ28, AMOT, EXOC1L, FAAP24, ZSCAN31, TIMM50, EMP2, SLC25A35, GET1, MAST1, PTPRN, IL17RB, TOP2B, TIPRL, RIMS2, PANK2, OGDHL, PRMT9, LRRC27, TRAPPC9, CNIH2, PDE1B,
WDR7, HGSNAT, NFKBIE, TMEM219, PSMD12, NCBP2AS2, DRAM1, RNF157, CAMTA1, CLPX, MICU1, ICE1, MGAT5, ADGRB1, SLFN5, PPP1R14B, HSF1, LDB1, RNF208, H2BC14, ZNF700, LRRC8B, RUBCNL, DAND5, SLC29A1,
DOP1B, IQCE, MAST2, PLPP3, RBM42, H1-10, EXOC1, MRPL44, DVL2, MRPL42, GHITM, CCNA2, PLEKHG5, CCDC183, TRAPPC4, PLAG1, TRAV8-4, MESP2, LMTK3, GOLGA3, ARID1B, TPGS1, TOMM40L, SULT6B1, COPA,
APAF1, UBR5, H2AZ2, GHRL, CNP, EI24, RBCK1, SCG5, PARP11, SH3BP5, NSA2, HSD17B12, HMGB2, METTL15, PALLD, CLSPN, CALCOCO2, MAP3K21, NELFE, CWC27, CCNG2, NOTCH1, ATP2A3, TP53INP2, RNASEH2A,
DBP, UBXN6, CAB39L, TFB1M, SEC63, LAG3, EEIG1, RABL2A, ZBTB21, TOMM22, KCNIP2, LSM8, ZFAND6, PIDD1, SYNRG, CDK8, MBD4, PTPRZ1, PCBP2, HAUS5, CLOCK, SYT5, SDF4, PPP1R15A, OSER1,
FANCI, RRAD, CLK1, KIF1B, TFCP2L1, UBTD1, TMEM147, CNOT11, CHD1L, STK11IP, SLC7A6, KIF21A, SRSF9, CCR1, THAP5, UBXN4, RPL41, GIPR, MID1IP1, SPAG5, RAB43, ETS2, USP7, CDPF1, ADSL,
MILR1, IFT88, SSBP4, STARD7, PDGFRB, ALG8, ERO1B, PROKR1, PINLYP, SSH1, POLR3G, FASTKD4, CLNS1A, PNRC2, DELE1, RASSF6, PIGG, RACK1, TRPT1, SYN1, CFAP126, FAT2, MED10, TDP2, DBF4,
DDX21, SIRT7, FAHD2A, CZIB, TANGO2, TEFM, ZNRF1, ZNF75D, DENND11, PANK3, RPGRIP1, DENND4C, NOL8, ATP7B, PIGP, WDR3, TRIP6, TEN1, FBXO42, LIFR, RIC8B, LECT2, CWC15, DNAJB2, TMEM245,
KIAA1958, C9orf43, GAMT, CDC37L1, UIMC1, GGT7, WAS, CIRBP, BAX, RAB27A, PAK1IP1, CBX7, ST7, MEF2B, KCTD19, ATP23, LARP4B, LRSAM1, PCDHGA12, MPLKIP, ATOX1, ZFHX3, CRTC2, SDF2L1, RAC3,
MANBAL, UBC, KRTAP4-8, YTHDF1, SUCO, R3HDM2, COX6B1, CCAR2, LRRC58, FBXW5, PYCR3, INAVA, ZBTB43, GABARAP, OCEL1, SPATA4, IMPACT, MKRN2, ACAA1, ZNF549, ODF1, UBP1, IST1, HDGF, XIAP,
TPCN2, PRDM15, RPS24, ADPRH, BET1L, WARS2, ZSCAN9, DCAF8, PIGN, RABEPK, CLN5, TMEM65, SMYD3, CREB3L4, UBE2F-SCLY, CEP162, MEGF9, UBE2N, LPIN2, ISYNA1, BTRC, THAP4, MLH1, EID2, DCDC2,
MAP2K6, AK9, KLHL28, PJVK, LYSMD1, UBALD1, PRIM1, NUP155, MRPL41, KRABD3, DGAT2, IRAK1BP1, MBNL1, MND1, STMN2, TSPAN15, C2CD3, FLVCR2, OTUD7B, NCLN, PSKH2, SOHLH2, TERF1, MAGOHB, ATP1A3,
LMBR1L, CRTC3, EPS15, IL4R, ARID1A, FLOT1, POLR3F, ZNF443, LRP6, NSDHL, WASHC3, LRRC37A3, ZNF165, DHX8, TEX10, LCA5L, MT2A, JDP2, CENPE, MEAK7, ERAL1, ATG14, SYNGR3, CBLB, PPP1R2C,
MIS18A, NUBP2, PPP6R1, CIAO2B, ZNF436, C1orf50, ADORA1, DOCK6, METTL1, MYO1D, RANBP10, ROMO1, GYPE, TMEM250, DGLUCY, TGFBI, TBPL1, IGLV6-57, LCP1, XAB2, KRTDAP, ARHGEF16, ITSN2, ELAC1, KIF2A,
ABLIM3, MAPK7, XXYLT1, ZBTB25, H2AC14, ZNF517, CCL27, PPP1R8, PXN, TRIP11, VCPKMT, ZNF182, ZNF696, SSBP3, NFIL3, IFT74, MPZL3, MUC4, LRWD1, SOD1, SRSF7, KCNK12, IL1RN, CTDSP2, CYP20A1,
SLC35H1, GATD1, CYBRD1, TCTN1, ZDHHC12, ZNF366, FYRD1, DENND2B, CD276, STMN3, RIGI, TYW3, BACE2, ATF6, ZNF195, ZBTB46, NIT1, TSPAN4, ZMYND19, KAT7, MAGEA12, RAP1GDS1, KLHL17, ZMYND10, PRLR,
MRPS16, USP2, MSRB1, ZNF557, ALG14, SURF6, ALG12, SLC25A13, YTHDF2, MORN4, GLIS1, FOXD1, APOE, PIAS1, LINC02898, NHLRC3, FAM186B, JUP, MYB, ADH5, HEMK2, AMMECR1L, MMS22L, ZNF318, USP20,
NAT1, ADD2, RGP1, WDR26, MED14, ANKRD45, NFATC2IP, SLC3A2, MIB1, GALNT11, NSUN2, MYL6B, SLC25A16, PPRC1, DCSTAMP, CXorf58, PDZD8, PDCD11, AFF4, MROH1, PSMD3, FAHD1, SPINT2, MTHFD2L, RBM48,
SHC3, DDX49, CYFIP1, NECTIN3, HNRNPL, SYTL3, HS2ST1, ANO8, PCCA, TRPV3, NOP16, NBPF12, NFATC2, NXPE3, FAF2, TCP11L2, MRPL14, FAM186A, MFAP3, DAGLB, ANK3, KLLN, ADA2, PRKD2, SRPRB,
PABPN1, BNIP3, ZFP92, GPKOW, PINX1, ALDH2, IQSEC3, MRPL52, GPR173, IFTAP, DMD, MED6, NKAPD1, AARSD1, TBL1XR1, SLC4A7, RASIP1, NPM3, KLHL12, METTL22, SEPSECS, RAB26, FICD, SLC33A2, GADD45B,
CCDC163, SLC13A3, GMFB, CSNK1G1, ALG10, ENTPD1, ZNF45, SLC26A2, ZC3H11D, UBE4B, GABBR1, MFSD8, EIF4E2, ICAM5, ITGA2B, ARMH1, RAP1GAP, LARGE2, FCHSD1, TROAP, CEP250, LHX3, TMEM108, PISD, FLYWCH1,
CAPZA3, GINS1, SOCS3, SFXN4, ZNF623, POLR1A, LUC7L, MBP, MBD5, CCDC22, CD160, ANTXR2, GLB1, LRBA, TMEM116, POM121, IDH1, PRKCSH, ARL8A, KLF16, KRCC1, CMBL, GNG7, ZFP36L2, SUSD1,
TMEM51, CA8, PTMA, CDK19, NPR2, OGN, RPS10, CPSF7, BAP18, OSCP1, CD44, RGCC, CYBA, RBAK, HAVCR2, SFPQ, EMC3, JMY, GFER, BRD7, ARHGEF3, PLPP7, ERCC6, BICRA, ZRANB3,
TGM7, FDX2, NECAP1, YIF1A, EXOSC5, ST6GALNAC6, CCDC194, ZNF432, MEX3A, PHF1, SRCAP, PTBP1, C19orf12, CLK3, SERAC1, SEC61B, ZNF687, CKB, FAM107B, SLC31A1, PDE1A, EEF2, MED11, RPS27AP5, UBR2,
B3GAT3, ZNG1A, PTPRQ, CDC37, PLA2G4F, FBRSL1, WIPF3, IDNK, MCRS1, QTRT1, KCTD9, SYNGR1, LCA5, ILDR2, BAG6, SLC45A3, NDUFS3, SNRPF, FANCE, ZNF251, PSMD11, FLNB, MAP7D1, ZNF841, BIRC6,
SMYD5, NUTF2, UTP25, TSC22D1, MRPS33, KCNN1, NUAK2, LIMK1, FAM221B, CACTIN, FAM174B, ANK2, SETD4, NT5E, PAX9, NEK8, PNO1, H2AC4, ZFAND3, IKZF5, P2RY6, AURKAIP1, PSMD13, COG4, AMD1,
METTL5, TRIM68, ICE2, HNRNPLL, UBFD1, ODAD1, NRSN2, IL36RN, STX10, ZNF83, ULBP1, RPUSD3, ZNF630, STAG2, SPI1, MTPN, SLC25A33, OLFML2B, FUT1, STXBP1, ADGRA2, SLX4, NSFL1C, ARL14EP, TSR3,
SKIDA1, ADHFE1, CDC42EP1, SLC30A6, ZBED4, SS18L2, MAP3K7, TTC21A, NME9, DUSP16, IFT122, ATP5IF1, COX11, CHD8, ARHGAP45, NUP85, CORO1A, RIIAD1, BAD, LRRC32, CRB2, SDAD1, NBEAL1, FPGT, PRRT1,
ELSPBP1, RGMB, COMTD1, RPS2, TRGV8, BAZ1B, RDH14, PECR, ODR4, RBM8A, SERF2, PRSS27, COQ2, PGP, ARHGAP21, ZMIZ2, RPL36A-HNRNPH2, LAS1L, KIF2C, CCNJ, PGLS, ALPK1, RNF167, PMCH, PPAT,
RPAP2, MTMR14, PAM, PDS5A, KRABD5, UGCG, ABHD4, TTLL4, BTNL8, ZNHIT6, HYDIN, MTAP, NQO2, KIF13B, ENTREP3, RRP12, DUXB, FNTB, WDR46, UQCRC2, COL6A1, PRRC2B, WRNIP1, ZNHIT2, CCDC12,
TTC32, API5, MARCKS, TBX6, CD80, SEC22C, SESN2, LUZP1, SLC45A4, PRPF39, CHCHD3, PSG11, GLIS2, SNX15, SERTAD4, DGKI, ZNF550, CFAP119, MYL5, NAA80, SNAPC3, RILPL1, CLDN6, DHX38, PPP1R12C,
CBX8, ZNF473, PSMB9, BSG, YIPF7, TRMT44, PHF24, NEK7, DOCK11, DDI2, SPCS1, ABCC5, EFHD2, PCK2, MBOAT7, PTPRM, GMFG, CD53, PDCD1, HLX, GALNS, PWWP2B, ZNF417, OSBP2, MOGS,
TUBB2A, POLR1H, AVPI1, PAPSS1, FZR1, LIPT2, PLCG1, MGAT2, RRM2, ZNF311, DFFA, NIBAN1, MGST2, TMEM134, PSKH1, CYB5B, GTF3C5, POFUT1, PCOLCE, SPINK2, NRXN3, GPAT3, TOMM20, FAM76A, POLR1G,
CDKN2D, CARD9, NUDT13, TAS2R39, DNASE1, CLP1, TMEM102, ERCC4, GSTO2, KLHL7, TSNAXIP1, HTD2, BMPR1A, PCCB, CHRNA6, FGFR1, IQCN, ARL6IP4, DPP3, PABIR1, COL4A2, ZNF324B, SNX25, NPAS1, DMAP1,
ATAD3A, SKA1, PAXX, MAP3K14, RUFY1, SH2D5, HDAC6, GOLGA2, PPP2CA, BCR, LGALS9C, CRLF2, EDF1, FAM227B, ALKBH6, FMO4, METTL25B, DZIP1L, TGOLN2, CCDC88B, CD79B, CCDC102B, RAB5C, POLE, PLEKHM1,
AMPD2, NACAD, CEP170, TCF12, PIP5K1B, MBTPS1, SEMA4F, MTCH2, TSC22D3, PAIP2, SYMPK, NDUFB9, TPM4, RBM44, TTC13, ZNF215, PSMB8, ZNF710, UBAP1, CDC16, PICK1, HAND2, ABI2, ABCB7, RAB5B,
OLA1, C1orf185, CD83, PERP, TMEM175, SPCS3, GYPB, ZFPL1, ATP2A1, EP300, BKGD, SLC35B2, YARS1, WDCP, RPAP1, MISO1, RPA1, IL6, SYT10, GPR15, CDIN1, B9D1, KHDRBS3, PACSIN3, CENPL,
CILP, ZMIZ1, SLC25A44, MTERF4, MCTS1, ZDHHC13, UBXN8, POLR2L, FAM184A, LONP2, KRI1, GLRX, TMBIM6, SNX30, TIPE1, PLCL2, RWDD4, POLE4, PAK1, LOXL3, HSDL2, HOXC10, GATAD2B, LIMS1, KRTAP10-6,
AP1AR, ACADM, XIRP1, CNOT2, HNRNPH3, KREMEN1, ASAH1, SEZ6L2, ANP32A, ZNF639, C21orf58, TCP11L1, SLC35A4, VIPAS39, LIG4, PPP1CB, HMCN1, SCPEP1, RBAK-RBAKDN, ERBIN, PTPA, MS4A13, RAB3GAP2, ZSWIM3, DPAGT1,
AKR7A2, KCNJ8, MYEOV, MAT2B, TRPM8, DIAPH3, STK40, ID2, RABGAP1L, LEO1, RASAL1, TRAPPC2B, SUPV3L1, CCN1, SUCLA2, TNNI3, ARPC2, ABHD16A, CIPC, ASS1, NPAT, C12orf42, TRAF2, RELT, POLDIP2,
PLCD1, PIGB, GTPBP2, VMA12, PRELID1, SOWAHD, SURF4, MTG2, PPP5D1P, MYL11, PDE9A, SEC23A, GSTCD, U2AF1L4, RAD52, MPV17, ZNF586, SCCPDH, ADCY5, CREB3L2, NMT1, ISOC2, PNCK, TMEM217, SLC9A8,
RBM15, UPP2, THOC6, SLC16A13, KRTAP2-3, REM2, AP3S2, TRNAU1AP, TNNC1, KCNT1, MCF2L2, INO80B-WBP1, SLC5A5, WT1, MIS12, PRPF8, ZNF367, RPSA, KIFC1, SEC24D, CLPTM1L, TOGARAM1, VHL, ROBO1, WBP4,
CRTAM, PKD1, BAK1, PCNX3, TSPOAP1, GYPC, U2SURP, IBA57, AKR1D1, ZNF420, COLEC12, RNF220, CDC20B, DDX59, SYCP2L, YY1AP1, C18orf54, TRIM62, DNAJB11, CCL5, USP31, NOL9, PRDM8, CCL4L1, GTF2I,
TRPC1, MTMR1, CLU, AFG2B, SNAP23, CCDC116, EEFSEC, KDM4B, FAM199X, YWHAH, SYCE2, BAG2, SLC35D1, LYAR, ZNF773, DOLPP1, CDC14B, CTNS, VPS26A, SLC35A2, PLXNB1, TCEAL8, TSPAN31, ZNF599, LARS2,
PRICKLE1, ZNF718, PCED1A, CELSR2, RARB, FFAR3, EIF4EBP3, PMEPA1, SRPRA, ATXN2L, KAT6B, ACAP3, CHKB-CPT1B, PROCA1, FAM149B1, ZNF561, OTOF, SLC35B3, PAQR4, UBN2, ZNF280B, OR52K1, ZNF142, TMEM107, GRIN3B,
TENT5B, HDDC2, RCSD1, SLC41A3, RAB11A, ZNF81, SRGAP2C, PYGL, SCG2, TLR1, FAM117A, HERC3, NR1D1, STMP1, STAG3, NUDCD3, SLC9A6, TUFT1, TOB2, HAPLN4, EMC4, PSMC6, SPOCK2, PIP4P2, G3BP2,
TRIM7, THRB, GAREM1, CEP44, DERL2, ADPRS, IL18RAP, CDCA2, GCC2, POGLUT3, SCARF1, MNT, ORC1, MPDU1, TTPAL, TLR3, APOL1, NPHP4, ZSCAN32, ANKRD49, ZNF541, PPIH, CHL1, EMSY, GAS6,
GALNT5, PHF11, TIGD7, TSPYL1, CECR2, UXS1, PFKP, KAT6A, KLC1, RPL3L, NDRG4, MAN1A1, MBOAT2, GK, THBS3, CCDC110, FLCN, TAF8, HSPA12A, GGA2, GUK1, NRBP2, DBR1, GGA3, TTC27,
C8G, ZNF816, JPH2, ERFL, SH3GL3, ST6GALNAC4, KCTD7, DHRSX, CORO2A, MLF2, HAUS1, SGPP1, FBXO6, FGFR3, HYAL2, ISY1, GLTPD2, SRSF4, VPS28, TBX3, RAPGEF2, ZNF32, NRDC, PSMA2, DNAJC27,
TRIM16L, PGM2, ZBTB6, PLSCR1, TCEANC, DYSF, PLAAT3, PANO1, CCNE2, MTM1, PPP1CC, USP6NL, DMWD, ZNF140, VCF1, COPE, CREG1, SART3, CD244, OLFML3, LMNA, TCHP, CCNC, ZNRF2, PTPN22,
TSPAN13, DDX51, LRRC20, OTX1, ACTR2, CCDC159, NACA, TNC, CORO1C, SSTR2, AP4E1, MTBP, LSM2, MECP2, IQGAP2, PIGA, NPRL2, GNL3, RFX5, SNX33, MRPL36, EPHX1, LRRC56, DENND3, SCRT1,
PFN4, NFIB, WWC2, CDH24, ZSWIM1, KBTBD8, FNDC3A, CREB3L3, BLMH, HSD17B10, LONRF1, CIP2A, MUC19, OSCAR, EMC1, RBM47, PXMP2, PPP2R2D, ULK3, COA7, GGNBP2, RNF183, DMXL2, GCDH, ZNF503,
E2F5, TSC1, BCKDHB, METTL21A, KSR1, POMGNT2, TRIB2, GSKIP, TMEM39B, KMT2D, SPATS2, ZNRF3, GVQW3, ZCCHC2, TRAV5, PIGV, ARID2, PPARGC1A, METTL4, CNDP2, BNIP2, RBM12, SYNCRIP, CRIP1, MORN1,
CPN1, DLC1, WDTC1, RPS19BP1, PDLIM3, LAMTOR5, RHEB, ATP1B2, CRKL, CSNK1A1, RIOK2, WDR5, CCNK, TRDV3, L3HYPDH, OST4, POU3F2, NR4A2, ADORA2B, BDH1, CHCHD10, ATG7, KDM3B, FAM229B, YIPF2,
NNMT, JADE3, ACO1, CCDC91, CDAN1, MON1A, MRPL22, CLHC1, HSPE1-MOB4, ADGRF3, FANCG, HPS3, SKOR2, CCP110, NUDT8, RIOK1, GANC, CPSF2, HINFP, CCDC191, SLC39A7, ZNF253, VPS51, ZDHHC2, SRXN1,
PLEKHA4, PHACTR1, PTEN, BRCA1, REPIN1, RNF10, MLKL, ELK3, FIRRM, PET100, BCAR3, IQSEC2, SLC6A19, POLR2I, DTD2, MCEMP1, TRPC7, LRRC71, CDC42SE1, CNOT8, KIF20A, MYT1L, PPP2R5C, C2CD4C, GIPC2,
MALSU1, OSM, ACVRL1, C12orf43, PRKAR2A, DYNLT2, PEX12, GADD45G, S100PBP, PRSS12, INCA1, PDE7B, RER1, PECAM1, ZNF408, MESD, PER2, RASSF5, EML4, COX19, PLXNA3, TMEM222, EIPR1, RNF166, TFF1,
KCNH2, PRDX1, TMEM221, PICALM, ERI2, ZNF74, ADGRG1, DDRGK1, SNAI1, RPL28, DNAI4, CNPY2, ALG13, CDCA3, HIRIP3, COMT, BPTF, ADI1, NUDT17, PDE4DIP, PARD3B, ALDH3B1, PDSS2, PLAAT5, DNAJC19,
IL6ST, MARS1, SPR, AFF1, DHX9, DDX39B, SNW1, ZNF267, FGD4, CYLC1, CLBA1, PPTC7, XRCC6, KHK, ZNF337, R3HDM4, EHD3, HOXB3, PSMC2, ZNF93, CLCC1, PSMD14, PGRMC1, ATP6V0C, SGK1,
KLHL22, FER, MTRFR, BLCAP, ITGB2, EXOSC8, CAD, ATP1A1, MYO6, FKBP14, RGL2, EXOC6B, FTO, NPFFR2, UNC79, MZB1, DMGDH, ABHD12, SELENOK, LOC112694756, MFHAS1, PRMT6, USP9X, TDP1, RHOB,
MCOLN1, ECH1, TAGAP, ATG9A, HSD17B11, OAZ1, TGIF1, PTK2, RBKS, UTP6, FOXL2NB, TNIK, VWA3A, ZNF280D, MYBL1, ZNF227, RPS5, SESTD1, C20orf96, REX1BD, ATP6AP1, GARNL3, POLR2D, ZBTB49, KLF6,
SKI, TMEM164, BEND3, AQR, CHMP2A, C15orf61, FN3K, CCDC28B, CDKN3, FCHO2, DPP9, KCNJ10, ZMYND12, LAIR1, DNAAF19, BCL9L, FGG, EIF2D, REEP5, KREMEN2, SMC6, ZNF101, NIP7, GTPBP1, SLC9A2,
FCHO1, C2orf76, TMIE, BRAT1, RSPH14, PAX6, APC, NR2F2, MAP3K20, ENPP1, MRM2, ITGA1, PLA2G12B, CISH, ERMAP, LRRC7, SLC25A28, TMED4, IFT22, OSTF1, NUP153, MORN2, ZNF428, ARK2N, USP25,
MRFAP1, ALOX12, DNAAF5, LRRC59, LFNG, ZBTB14, TRMT112, METAP1D, CENPQ, PLP2, KISS1R, PRR14, TAGLN2, ACLY, ZNF184, MRPL15, CDC42EP2, PTGR3, YIPF4, PRPF40B, POLN, DUS3L, ACTB, IBTK, DENND1A,
ZBTB45, R3HCC1L, SRP19, SORD, HLA-DMA, ECT2, SLC2A4, CFAP298-TCP10L, NAE1, TNKS, DBI, SNRPA1, SPAG8, TIMMDC1, MFAP1, ENGASE, CNTD1, POLR3GL, PWWP2A, NAA35, CAMK2N1, LRRC8C, MEGF11, DNAJC18, COL19A1,
NUP98, CDC6, GRK5, MARCHF6, KMT2A, UMPS, ARMC10, TMEM185B, KCTD5, RAB11FIP3, ZFYVE19, RNF146, MGAT4C, SRPK1, EXD2, RALGAPB, CA13, JMJD4, TBCEL, FZD2, ACADVL, RAD23A, ZNF598, DDX24, DNAH14,
C8orf76, DEFB116, KAT2A, GATM, CATIP, MTFR1, NRDE2, ELL, DCTN2, SQSTM1, STARD4, CASKIN2, TAPBP, ZNF576, C9orf72, MON1B, RHBDL1, AKAP9, TAF5L, NCKAP1L, ETAA1, SFTPA2, AHSA2P, TOR1AIP2, PLCB2,
ARMC1, MYO1G, NARS1, IL5, DOCK4, TBC1D8B, GAL3ST4, TOR1AIP1, SLC7A11, ZFPM2, GEMIN5, UHRF1, SRGAP2, EPHB1, CLIP1, GK5, OSGEPL1, SWSAP1, SAP30L, MYG1, RASGRP1, METAP1, STK36, CBARP, SACM1L,
P3H3, PIK3CA, CBY1, PEPD, RCN2, TMEM201, VEPH1, EFTUD2, GIPC1, SNAPC5, CXCL12, RPL35, CCDC6, LSM7, NUP62CL, TTC23, DNAJB12, PIF1, YAE1, GLUL, CLDN12, MORC3, ISG20L2, HTR7, ZCCHC17,
STMND1, ZNF524, PIERCE2, PRR5, CFAP96, ANKMY2, RETSAT, GULP1, LMBRD2, MPPE1, ZNF562, TRIM61, EIF2AK1, MARS2, UFSP2, ZNF616, LRRCC1, RNF216, UQCRH, C22orf31, SAT2, MAVS, TACC1, EIF3I, PAFAH1B3,
C19orf25, TVP23C, CCDC86, TMEM41A, SPICE1, CRYBB1, MRPL34, RSF1, HOXD12, TMEM33, RHBDF1, VAMP4, ANO10, GTF2E2, ZNF843, GRAMD1B, DNM2, BCL11B, MRPS27, SPTSSA, MKNK2, HES4, ZFC3H1, RPLP1, SCN1B,
SPACA5, PRDM1, RAD23B, SLC29A3, CYP39A1, MTARC1, SDCBP2, C1orf54, NEU3, RCAN2, FNIP2, TBC1D13, TENT4B, RFFL, KIAA0825, SLC25A30, KDM1A, ELMOD2, TRAJ11, H2BC5, ZNF286A, IFIT3, TMEM170B, TBC1D32, RAB6A,
ZNF705A, ZNF558, ALDH3A2, DPEP2NB, CLEC2B, CTNNAL1, C2orf68, SFTPB, TRIB3, LAGE3, PFKL, BICD1, CDK18, AGPAT1, IRAK4, DHFR2, SUV39H1, TSPAN18, GPAM, H3-3A, DOK3, ABHD18, SON, PALM3, ZNF189,
FARSA, RPH3A, EPG5, FIZ1, HSD17B8, TBC1D31, CCDC66, LY6K, PAFAH1B2, VPS45, POMK, IP6K2, WWC1, CFAP221, DSE, POLR1B, ZNF230, AANAT, GRHPR, SLC38A7, NIN, DPY19L4, ZNF444, ETFB, SYNJ1,
HNRNPK, KIF3C, MRPS10, SIGLECL1, UBE2Z, SLC16A5, ALS2, CIMAP3, PPAN, H2AC12, EDEM1, RGS9, FRG1, SPATA31H1, LEPROTL1, GNAS, ZNF770, PTPMT1, LY9, ZSCAN5A, THRA, AGBL3, LDLRAP1, KIF4A, MGME1,
SLC52A3, ABCG1, UMODL1, COMMD8, SP3, ZKSCAN4, NCK2, SLC36A1, TIGAR, EP400P1, FANCD2, CDC25C, INO80D, CDKAL1, GRM8, PPM1N, GABARAPL2, KPNA2, FOXK1, RNFT2, BCAT2, YJU2B, AGTR1, CARS1, MISFA,
COX7B, SPSB3, NINJ1, UFC1, BRWD1, CABIN1, ACP6, TTI2, ACIN1, RAB32, HDAC8, EHMT2, NKTR, KGD4, SH2D3C, ZNF699, SLC35E1, PPHLN1, C4orf33, IL34, CPLX2, SEC16A, KRT3, SELENOS, NELFCD,
ZDHHC8, RAB8B, RPS19, DPH5, MAP3K12, ELF4, SMKR1, ZNF350, NOP10, FXYD6, NMNAT1, ZNF197, DZIP3, TSPAN17, GRID1, GP6, SASS6, ZHX1-C8orf76, CTH, CYB561D1, CNBD2, CYBC1, IL10RA, EFNB1, CCL3L1,
SLC9D1, CCR7, NTS, RUMY2, ABCF2, ZNF383, SH3BGRL2, ARPP19, ATR, PHTF1, FGD3, RPS3A, CLPTM1, SCAI, GTF3C6, DNAJC13, NAA16, NDUFA8, DCTPP1, BEST1, CNBP, CREB3L1, APBA2, HCFC2, SMIM10L1,
MRPS30, AGTRAP, RCOR2, ZSWIM9, CEP192, COL9A1, ZNF778, PRR3, PHLDB2, PRRG2, BSCL2, RPS6KA4, NRARP, KIAA1586, GPS2, ZNF260, RAB11B, BIN3, CLN3, ACER3, THNSL1, TEF, SELENOW, SLC67A2, ALG6,
SLIRP-OT1, DORIP1, ZBED6, TBL2, ST6GAL1, KCNK5, NPHP1, BCKDK, MTMR4, RUNX3, SLC25A19, WIPF2, PBRM1, GOLGA7, TMEM256-PLSCR3, CSTPP1, TEX2, HEYL, FANCA, BABAM1, SLC43A2, DCAF17, TP53BP1, VRK1, TICAM2,
AOPEP, MED23, PEX11B, ZNF76, GFM2, EBI3, MT1X, ZNF396, RPS17, HERPUD2, NDUFB1, PURG, FRA10AC1, EIF4B, HECTD3, ZIC2, TIMP1, COX7A2L, FBXO33, OGT, SAMD3, TMEM100, MZF1, TMEM248, DENND4B,
SLC35D4, UNC5B, ANKEF1, MARCHF5, TRIP10, SRSF11, CIAPIN1, ZNF221, SLC37A2, ATG3, C1RL, RPL23, RIPOR1, H2AC1, GORASP1, UBAP2L, PRMT7, GXYLT1, GPCPD1, UPK3BL1, PRR12, SP140, ZNF554, LASP1, MKS1,
SLCO3A1, PLTP, H3C1, STOM, ZNF37A, KIAA0930, CCDC71L, ZC3H18, HS3ST3B1, PPP1R14D, RMDN1, NUB1, CDKL5, CLCN3, MEI1, DNAJB1, SPINDOC, ERC1, FAM89B, NEURL1B, TSGA10, FRS3, IL13RA1, ARV1, UNC119B,
PLCXD2, DNAJC1, MYO1C, GPRC5A, SEC14L1, DOT1L, ZBTB35, CACNB3, HGH1, PRDX6, SENP5, SRPK2, PRKDC, HDAC1, CHAF1B, URB1, SGF29, ALDH18A1, FADS2, AFG1L, VPS41, DDX28, RND1, ACVR2A, OR10S1,
PLEKHF2, GMPR2, PSPH, ZNF792, TMEM184B, F11, CDCA8, GALNT6, FUOM, TNFRSF10B, MOSMO, CTC1, FREM1, SEC24A, ZNF507, MED26, CYB5R1, CERS5, SENP2, TMED7, ANKRA2, ZNF136, BAHCC1, NOP14, VAT1,
SUPT6H, ZNF574, MICAL2, CCDC136, HBE1, PDE8A, FAM222B, NET1, KDM2A, POLR3C, MFAP4, PUS10, GALT, MANEA, ARHGAP19, SYNM, MAP4K5, SNAPC4, DDX55, ISCA1, ANKMY1, DDX41, UBE2O, THOC5, RAB4B
